# brain atrophy

Organism: Mus musculus
Source: Mouse Genome Informatics, Mammalian Phenotype annotations of single-gene genotypes

acquired diminution of the size of the brain associated with wasting as from death and reabsorption of cells, diminished cellular proliferation, decreased cellular volume, pressure, ischemia, malnutrition, reduced function or malfunction, or hormonal changes

Genes whose perturbation gives this phenotype (6):
- Eml1 (echinoderm microtubule associated protein like 1): Eml1<heco>/Eml1<heco> PMID:18562329
- Gnptab (N-acetylglucosamine-1-phosphate transferase, alpha and beta subunits): Gnptab<nym>/Gnptab<nym> PMID:25107912
- Htt (huntingtin): Htt<tm2Detl>/Htt<+> PMID:25609071
- Ppt1 (palmitoyl-protein thioesterase 1): Ppt1<tm1Aj>/Ppt1<tm1Aj> PMID:15649713; Ppt1<tm1Hof>/Ppt1<tm1Hof> PMID:22031903
- Spg11 (SPG11, spatacsin vesicle trafficking associated): Spg11<Gt(EUCE0085f05)Hmgu>/Spg11<Gt(EUCE0085f05)Hmgu> PMID:26284655
- Zfyve26 (zinc finger, FYVE domain containing 26): Zfyve26<tm1.1Cahb>/Zfyve26<tm1.1Cahb> PMID:24367272

Further genes annotated to more specific terms (19):
- Elp2 (elongator acetyltransferase complex subunit 2)
- Prkab1 (protein kinase, AMP-activated, beta 1 non-catalytic subunit)
- Dnah5 (dynein, axonemal, heavy chain 5)
- Cntnap1 (contactin associated protein-like 1)
- Cers1 (ceramide synthase 1)
- Bicd2 (BICD cargo adaptor 2)
- Cacna1a (calcium channel, voltage-dependent, P/Q type, alpha 1A subunit)
- Psen1 (presenilin 1)
- Wwox (WW domain-containing oxidoreductase)
- Smpd1 (sphingomyelin phosphodiesterase 1, acid lysosomal)
- Clp1 (CLP1, cleavage and polyadenylation factor I subunit)
- Eef1d (eukaryotic translation elongation factor 1 delta)
- Morc2a (microrchidia 2A)
- Grid2 (glutamate receptor, ionotropic, delta 2)
- Prnp (prion protein)
- Jam3 (junction adhesion molecule 3)
- L1cam (L1 cell adhesion molecule)
- Tubb4a (tubulin, beta 4A class IVA)
- Opa1 (OPA1, mitochondrial dynamin like GTPase)

Identifier: MP:0012506
Synonyms: atrophic brain
Parent terms: is a abnormal brain morphology
Child terms with annotated genes: midbrain atrophy (2); forebrain atrophy (2); hindbrain atrophy (17)
